oligosaccharide biosynthetic process
Caenorhabditis elegans, Gene Ontology annotations

The chemical reactions and pathways resulting in the formation of oligosaccharides, molecules with between two and (about) 20 monosaccharide residues connected by glycosidic linkages.

Identifier: GO:0009312
Synonyms: oligosaccharide anabolism; oligosaccharide biosynthesis; oligosaccharide formation; oligosaccharide synthesis
Parent terms: is a oligosaccharide metabolic process; is a carbohydrate biosynthetic process
Child terms with annotated genes: disaccharide biosynthetic process (3)
Aspect: biological process
Evidence codes: IBA biological aspect of ancestor; IEA electronic annotation

Genes annotated directly (2):
- gly-20 (Alpha-1,6-mannosyl-glycoprotein 2-beta-N-acetylglucosaminyltransferase): involved in, IEA
- mpdu-1 (Mannose-P-dolichol utilization defect 1 protein homolog): involved in, IBA

Further genes annotated to more specific terms (3):
gob-1, tps-1, tps-2
